Disease: congenital stationary night blindness 1C
Species: Homo sapiens
Database: Alliance of Genome Resources disease annotations
Description: A congenital stationary night blindness characterized by autosomal recessive that has material basis in homozygous or compound heterozygous mutation in the TRPM1 gene on chromosome 15q13-q14.
Identifier: DOID:0110867
Synonyms: congenital stationary night blindness 1C autosomal recessive; congenital stationary night blindness, type 1C; CSNB1C; CSNB, complete, autosomal recessive; TRPM1-related condition; TRPM1-RELATED DISORDERS
Parent terms: is a congenital stationary night blindness; is a autosomal recessive disease
Evidence codes: IAGP association of genotype and phenotype; IEA electronic annotation

Associated genes (1):
- TRPM1 (transient receptor potential cation channel subfamily M member 1): implicated, IAGP | implicated via orthology, IEA based on Trpm1 (Mmu)
